# Fluanisone

Organism: Homo sapiens
Source: DSigDB
Evidence: PubChem bioassay activity

Targets (5):
- AHR (aryl hydrocarbon receptor): Potency 10.5909 uM; AhR Potency (uM) 15.5454 uM
- DRD1 (dopamine receptor D1)
- HTR1A (5-hydroxytryptamine receptor 1A)
- DRD3 (dopamine receptor D3)
- DRD2 (dopamine receptor D2)
